# ZNF716 (zinc finger protein 716)

Organism: Homo sapiens
Source: ChEA3 tissue library, heart
Content: genes co-expressed with the factor in samples of this tissue

Co-expressed genes (300):
GRAMD4P3, TMEM105, LINC03042, SFI1, RP11-809N15.3, CNR2, IGHVII-44-3, MOGAT3, MS4A10, PRR23C, CTD-3006G17.2, RP4-701O16.5, RBM22P2, IL23R, ASB3, GPR82, RP11-77H9.1, CFAP54, CA5A, SAG, HERC2P5, IZUMO2, PABIR3, HERC2P8, BNIP3P37,
RP11-346I3.2, ANKS4B, IL12RB1, TBC1D8B, AL354828.2, ZNF791, ARL17B, INGX, AC016712.1, CA6, RHBG, CTD-2651B20.5, CLNK, RPS2P45, TMEM212, TRAF6, MTHFD2P1, GYG2P1, KCTD9P1, RP11-333E13.4, AC090154.1, DOCK8-AS1, NECTIN4-AS1, NPFFR1, C15orf40,
TMEM145, RP13-198D9.4, AL691477.1, AC007347.1, CMB9-22P13.1, AL136097.1, AC010287.1, VENTXP4, FCRL2, CTB-159G17.3, AC074019.2, AC004824.1, AC004824.2, CTB-134H23.3, AC073065.3, TERB1, RP11-648O15.1, RP11-44F14.1, AC073657.1, AC073072.1, AL132640.1, CDH18, AC093826.1, MRPS17P1, GDPGP1,
CH17-60O17.11, IGHVII-44-2D, RP11-2I17.1, RPS6P20, AC131263.1, AC008759.1, AC111200.2, OLA1P2, IDO2, CDKL1, RP11-58E21.1, AL645728.1, AC005086.2, SLC52A1, MGC2752, ZIM3, NIFKP4, AL365202.1, AL353898.1, SFXN5, IZUMO1, AC107081.1, GTF2IP11, ZNF26, RP5-859M6.1,
SIDT1, RP11-484D2.3, LRRC57, IHO1, IGHVII-23-1, GUSBP3, RP11-44D5.1, CCDC142, SLC9B1, ZNF483, AL049794.1, IGHVII-30-43, AC004953.1, ZBTB8B, LY9, SPIB, GINS3, DMBT1L1, TAF1L, PCDHB13, MEFV, CCT6B, HSP90AB7P, PNLIPP1, CCDC90B,
TMEM213, CNDP1, MRPL37P1, MTCO1P25, PBOV1, NDE1P2, CCL22, RP11-455G16.1, ELOCP33, RPS4XP14, ZNF586, CSF2RA, BNIP3P28, RP11-624J6.2, SLC36A3, MTRNR2L10, GLIPR1L2, AC009967.3, IGHVII-20-3, ZNF81, OR7E94P, ZBTB8A, CD3G, FTLP6, PPM1D,
BRDT, RP11-231P20.6, RP11-531F16.3, CD6, AC069542.1, TRIM72, CREG2, PSMD10P2, RP11-229P13.2, MAPK9, YWHAQP5, ZIK1P1, CCL5, ZNF485, ADRB2, HINFP, AF111168.1, ANKRD62, EML2, CHST5, OR7D2, AC009060.1, RHD, CCDC144CP, AC017081.1,
AC017081.3, ACKR2, PYHIN1, MPLKIP, FTLP10, RPL29P25, INTS10, PRSS40A, IGHVII-28-2, ADGRD2, ZNF333, MSANTD1, AC008914.1, PM20D1, PHC3, RP5-1198O20.5, ZNF570, PCDHGA6, DYDC1, PDE6A, BNIP3P42, CTD-2265D6.2, RP1-217P22.2, RP11-709A23.2, ZNF554,
CTC-454I21.3, HRNR, MTMR12, BCL2L14, SCUBE2, AL023875.1, RP11-362F19.2, ZPR1, EIF5A2P1, REV3L, FCAR, AGO3, RPL14P1, E2F3P2, RP11-169L17.3, ZNF595, LYPD5, RICTOR, CAPS, SHMT1P1, RPL12P20, CTD-2547L16.3, PPP1R26P1, PCNX2, ASXL2,
NSG1, DDX3P1, PUS1, ZBTB25, ATP1A4, KIR3DX1, MAS1, AC004980.7, RP11-730A19.5, GBP1P1, MLANA, DGKE, MAP4K1, CTD-2006C1.13, RPL21P122, DBP, HNRNPA1P54, ORC4, RPL18AP3, MESTP1, SLC37A2, RP11-245G13.1, ZBTB16, TOR3A, FBXL18,
RP11-47I22.4, SETP5, TMEM78, CEP83, PCDHGA9, TMEM45B, RP11-358L22.2, SEPTIN1, CTC-325H20.7, AC097721.1, FAM221A, SNX18P12, ST18, CSKMT, HELB, UBAP2, CRX, RP11-339B9.1, ZNF324B, PCDHGB8P, FFAR4, ZNF396, BTN2A3P, PRR3, ARL11,
ARIH2OS, TMEM154, AC012454.4, AD000671.6, CTB-159G17.4, VSIG1, HMGN1P14, PCDHGA8, AC091492.2, RELL1, KCNG4, CTD-2554C21.1, KLRD1, RP11-1348G14.1, WHAMM, RLIMP1, RP11-354K4.1, MYT1L, SMG1P3, PPM1N, ABCB5, NEK8, CTD-2553L13.7, DACT3, SIGLEC15
